Organism: Xenopus tropicalis
Source: Alliance of Genome Resources disease annotations
Evidence codes: IEA electronic annotation

Associated genes (6):
- cd274 (CD274 molecule): implicated via orthology, IEA based on Cd274 (Rno)
- cd86 (T-lymphocyte activation antigen CD86): marker via orthology, IEA based on Cd86 (Rno)
- LOC100485927 (toll-like receptor 2 type-2): marker via orthology, IEA based on Tlr2 (Rno)
- neurog1 (neurogenin 1): implicated via orthology, IEA based on NEUROG1 (Hsa)
- tlr2 (toll like receptor 2): marker via orthology, IEA based on Tlr2 (Rno)
- tnfaip6 (TNF alpha induced protein 6): implicated via orthology, IEA based on TNFAIP6 (Hsa)

Further genes annotated to more specific terms (119):
agbl1 aldh18a1 apoe b3glct bcl2l2 bdnf bmp4 c3 caprin2 cat cat.2 cat.3 ccr2 cdkn1a chrdl1 chst4 chst5 chst6 clu cntf col17a1 col1a1 col8a2 cpamd8 cxcl2
cxcl8a cxcl8a.2 cxcl8b.2 cyp1b1 cyp4v2 cyp4v2.2 dcn ddr2 eln1 elovl4 epcam fga fgf2 flt1 foxc1 gjb2 grhl2 gsn gstm1 hgf hmgn2 il10 il1b il6 itgav
kdr kdrl kera krt12.2 krt12.3 krt12.4 krt12.5 krt24 krt61 krt78 krt78.2 krt78.4 krt78.9 LOC100485319 LOC100491706 LOC100491968 LOC100492134 LOC100492966 LOC100497762 LOC100497914 LOC101734099 LOC105945182 LOC105946938 LOC108644478 LOC108646250
LOC108647333 LOC116412004 loxhd1 maml1 mcoln1 mhc1-uaa mhc1-uca mmp14 mmp2 mmp9.2 muc4 muc4.2 muc5ac nlrp12 nlrp3l ogg1 ovol2 pax6 pecam1 pikfyve pitx2 pitx3 plcb3 pon2 ppip5k2
prdm5 prdx3 pxdn pycr1 rad54l serpinf1 slc4a11 tcf4 tead1 tgfbi tnf tp53 tsc1 ubiad1 vegfa vegfb vsx1 zeb1 znf469

Disease: corneal disease
An eye disease that affects the cornea, which is the transparent surface of the eye that assists in light refraction.
Identifier: DOID:10124
Synonyms: corneal diseases
Parent terms: is a eye disease
Child terms with annotated genes: pterygium (15); sclerocornea (12); cornea plana (1); megalocornea (1); ring dermoid of cornea (1); keratoconus (12); trachoma (9); corneal neovascularization (10); corneal degeneration (1); corneal dystrophy (49); keratitis (26); Brittle Cornea Syndrome (2); Corneal Opacity (10)
